GO term: protein-RNA covalent cross-linking repair
Species: Gallus gallus
Database: Gene Ontology annotations
Description: A process that rescues stalled ribosomes by removing the covalent cross-link between RNA and a protein.
Identifier: GO:0160127
Parent terms: is a rescue of stalled cytosolic ribosome
Aspect: biological process
Evidence codes: IEA electronic annotation

Genes annotated directly (3):
- GCN1 (GCN1, eIF2 alpha kinase activator homolog): involved in, IEA
- RNF14 (ring finger protein 14): involved in, IEA
- RNF25 (ring finger protein 25): involved in, IEA
